Organism: Homo sapiens
Source: miEAA, TransmiR Transcription factors precursor

microRNAs (27):
hsa-mir-9902-1, hsa-mir-6760, hsa-mir-3151, hsa-mir-4723, hsa-mir-1302-10, hsa-mir-6859-1, hsa-mir-5091, hsa-mir-1302-11, hsa-mir-6773, hsa-mir-1234, hsa-mir-3648-2, hsa-mir-10396a, hsa-mir-635, hsa-mir-4485, hsa-mir-663a, hsa-mir-6859-3, hsa-mir-181a-1, hsa-mir-6806, hsa-mir-1910, hsa-mir-21, hsa-mir-4756, hsa-mir-5692b, hsa-mir-6849, hsa-mir-181b-1, hsa-mir-939,
hsa-mir-6878, hsa-mir-1302-2

microRNA set: CTBP1
